COMMD3
Homo sapiens, miEAA, NPInter precursor

microRNAs (4):
hsa-mir-181d hsa-mir-122 hsa-mir-181c hsa-mir-206
